# mismatched DNA binding

Organism: Canis lupus familiaris
Source: Gene Ontology annotations
Aspect: molecular function
Evidence codes: IBA biological aspect of ancestor; IEA electronic annotation

Binding to a double-stranded DNA region containing one or more mismatches.

Genes annotated directly (4):
- MSH3 (mutS homolog 3): contributes to, IEA | enables, IEA
- MSH6 (mutS homolog 6): contributes to, IEA | enables, IEA
- APTX (aprataxin): enables, IBA; IEA
- MSH2 (mutS homolog 2): contributes to, IEA | enables, IEA

Genes annotated directly: enables, IEA (7):
MSH5 MLH1 PMS1 PMS2 MLH3 MSH4 TDG

Further genes annotated to more specific terms (2):
- PCNA (proliferating cell nuclear antigen)
- MUTYH (mutY DNA glycosylase)

Identifier: GO:0030983
Synonyms: mispair binding; mispaired DNA binding
Parent terms: is a double-stranded DNA binding
Child terms with annotated genes: DNA insertion or deletion binding (4); guanine/thymine mispair binding (3); adenine/guanine mispair binding (1)
